Organism: Homo sapiens
Source: Enrichr library ChEA 2022
Set type: target genes near binding peaks of a transcription factor in ChIP experiments
Resource: https://maayanlab.cloud/chea3/

Genes (756):
ABCA5, ABCB9, ABCD1, ABHD12, ABRA, ABRAXAS1, ACBD6, ACE, ACER3, ACTB, ADAM15, ADGRB1, ADGRE5, ADK, AFG3L2, AGFG2, AGPAT3, ALDH1B1, ALDH1L2, ALDOA, ALDOC, ALOXE3, ANKRD39, ANKRD44, ANKRD46,
AOPEP, ARC, ARF6, ARFGEF2, ARHGAP26, ARHGEF11, ARPC1B, ASB6, ASF1B, ASXL2, ATN1, ATOX1, ATP1B1, ATP2A2, ATP5F1E, ATP5MC2, ATP5PD, ATP9A, ATXN1L, ATXN7L3, AVL9, AXIN1, B3GNT6, BAHCC1, BAIAP2,
BAIAP2L1, BCAR1, BCAS4, BCL2L11, BCL9, BCLAF1, BHLHE40, BICD2, BICDL1, BIRC6, BOP1, BPHL, BPTF, BTBD16, BTBD3, BTBD6, C1GALT1, CACFD1, CACNA1E, CACNA2D4, CALM1, CAND2, CAPN13, CAPRIN2, CASD1,
CASTOR1, CATSPER1, CATSPERT, CCDC138, CCDC200, CCDC6, CCDC80, CCDC85C, CCDC93, CCNK, CCS, CCSER2, CCT2, CD58, CDC42SE1, CDC42SE2, CDCA4, CDH26, CDKN1A, CDKN2D, CELF1, CEP112, CEP192, CEP55, CEP70,
CERS2, CERS5, CFAP58, CFHR5, CFL1, CGN, CIB1, CKAP2L, CKAP5, CLDN3, CLTA, CLTB, CLTC, CMC1, CNNM2, CNNM3, CNNM4, COPZ2, COQ6, CORO1C, COX4I1, COX5A, CPNE3, CPSF6, CRACDL,
CRAMP1, CRELD1, CROT, CSAD, CSDE1, CSNK1G3, CSPP1, CTNNAL1, CTSV, CTTNBP2NL, CYB561, CYREN, DAAM1, DCAF17, DCDC2, DDB2, DDIT4, DDX42, DDX59, DECR2, DEGS2, DENND1A, DEPDC5, DERL1, DGKE,
DGKZ, DHODH, DHTKD1, DIDO1, DKC1, DLGAP4, DNAJB12, DNAJC21, DNAJC22, DNMT3A, DOK5, DOP1B, DTYMK, DUSP5, DYNC1H1, E2F7, E4F1, EBAG9, EEF2K, EEIG2, EEPD1, EGR1, EGR4, EHBP1, EHBP1L1,
EHD1, EIF4B, EIF4EBP2, ELF2, ELK4, ELL, ELL2, EMD, EMP2, EMSY, ENOSF1, EPB41L5, EPHB3, ERN1, ESD, ESRP1, ESRRA, EVPL, FAABTP, FAM168A, FAM217B, FAM220A, FAM3A, FAM91A1, FANCA,
FAR1, FASTK, FBXL6, FHOD1, FICD, FIS1, FITM2, FKBP15, FKBP2, FLYWCH1, FLYWCH2, FMO5, FOS, FOXA1, FOXK1, FOXO1, FSTL4, FZD1, GALNTL5, GARNL3, GART, GCC2, GCLC, GCNT1, GCSH,
GET1, GFOD1, GFUS, GINS2, GK5, GLCCI1, GLRX2, GM2A, GMPS, GNA12, GNA13, GNB2, GNB5, GNGT2, GNPNAT1, GOLGA5, GOLIM4, GORASP2, GPD1L, GPR146, GRB2, GRK6, GSE1, GTSF1L, GVQW3,
GXYLT1, H1-2, H1-3, H1-4, H1-5, H2AC11, H2BC21, H2BC8, H3C7, H4C5, HABP4, HAUS4, HCN3, HDAC11, HEATR5A, HELB, HES1, HEY1, HGH1, HIF1A, HINT2, HIPK3, HMGCR, HMGN1, HMOX2,
HPD, HSP90AB1, HSPA6, HYKK, HYOU1, ICAM3, ICE1, ID1, IDI1, IER5, IFT57, IGSF3, IL17D, IL1RAP, IL1RN, INIP, INPP5A, INPP5E, IQCB1, IQGAP1, IRF2BPL, ISCU, ITGB5, JAKMIP3, JDP2,
JPT2, KANK1, KANK2, KANSL2, KAZALD1, KCNH6, KCNK9, KCNN3, KCNQ2, KHK, KHNYN, KIAA0040, KIF21A, KIF27, KIFC2, KIZ, KLF10, KLHDC4, KLHL12, KLHL8, KMT2A, KMT2E, KMT5A, KRT18, KRT80,
LAMA3, LAMTOR4, LDHA, LDLR, LIMS1, LINS1, LLGL2, LMBR1L, LMF1, LPIN3, LRCH1, LRP11, LRP12, LRP3, LRRC37A3, LRRCC1, LSM11, LSM14B, LSM4, LTA4H, LTBP2, LTBP3, LTBR, LTO1, LYPD6B,
LYPLAL1, LYSMD4, MACROD1, MAFA, MAFK, MAGI3, MAP3K3, MAPK1IP1L, MAPK8IP1, MAPRE3, MARCHF10, MARCHF2, MARK2, MARVELD2, MAST1, MAST3, MAT2A, MAZ, MBTPS1, MCM7, MDM4, MED12L, MED13, MEGF9, MERTK,
METTL21A, MGRN1, MICALL2, MICU2, MIGA2, MIMS2, MLF2, MMD, MMS19, MRGBP, MROH1, MRPS9, MSRB1, MTCH2, MTHFD2, MTHFD2L, MTHFR, MTMR12, MTMR3, MTMR4, MUC3A, MVD, MYBL2, MYC, MYL12B,
MYO15B, MYO18A, MYO5C, N4BP3, NAALADL2, NABP1, NARF, NBN, NBPF1, NCAPG2, NCOA5, NDE1, NDUFS8, NDUFV3, NECAB3, NEK8, NELFCD, NF2, NFATC2, NHERF2, NHSL1, NINL, NPM1, NQO1, NR4A1,
NRARP, NRBP2, NSG2, NTAQ1, NTMT1, NUAK2, NUB1, NUDT16L1, NUDT3, NUDT4, NUFIP1, NXF1, ONECUT1, ORAI1, OS9, OSBP2, OSGIN2, OSR2, OTP, P4HA1, PABPC1, PARD6B, PARP16, PARP6, PC,
PCF11, PCOLCE2, PDCD2, PDE1C, PDF, PDIA4, PDLIM7, PDP1, PDSS2, PDXK, PEDS1, PEG10, PFKFB2, PGAM5, PHACTR3, PHLDA3, PHLPP2, PIAS3, PIK3C2B, PIP5KL1, PITPNC1, PJA2, PKIB, PKIG, PKM,
PKNOX1, PLAC9, PLBD2, PLCD1, PLCG1, PLEC, PLLP, PMEPA1, POFUT1, POGK, POLE, POLM, POLR3E, POLR3GL, POU2F3, PPM1J, PPM1K, PPP1CA, PPP1CC, PPP1R3E, PPP2R2D, PPP2R5D, PRDM7, PRDX6, PRELID3A,
PRELID3B, PREX1, PRKAA1, PRKAB2, PRKAR1A, PRKRA, PRMT6, PRPF40B, PRR11, PRSS27, PRSS36, PSD4, PSMC5, PSMG1, PTBP3, PTGER4, PTMS, PTPMT1, PTPN1, PTPN6, PUF60, PURA, PUS7, PXN, PYCR3,
QSOX1, RAB21, RAB22A, RAB3A, RAB3D, RAB3IP, RAB5B, RAB8A, RABGAP1L, RABIF, RABL2A, RAC1, RAD21, RAD23B, RARG, RBBP6, RBM38, RBM4B, RCE1, RCL1, RCOR1, RDH5, RELL1, RETREG1, RGS6,
RGS9, RICTOR, RILPL2, RIPK2, RIPK4, RMND5B, RNASE11, RNASE4, RNF115, RNF14, RNF168, RNF19A, RNF212B, RNF44, RNF7, RPRD2, RPS24, RSRC2, RTKN2, RUSC1, S100A11, SACS, SAMD10, SCGB1D2, SCNN1G,
SDF2L1, SDK1, SEC31A, SEC61A2, SEL1L2, SEMA6C, SEPTIN10, SERTAD2, SETD5, SFN, SFXN1, SIN3A, SLC10A3, SLC12A9, SLC25A24, SLC25A36, SLC25A39, SLC25A40, SLC2A8, SLC38A1, SLC38A8, SLC41A1, SLC4A8, SLURP1, SMAD6,
SMAGP, SMIM29, SNAI1, SOD1, SORBS1, SP1, SPAG1, SPATA2L, SPG21, SPG7, SPMAP2L, SPRYD3, SPRYD7, SQLE, SRGAP1, SRP68, SRSF5, SSC4D, ST3GAL1, ST6GALNAC2, ST6GALNAC4, STAG3, STAT2, STC2, STK11,
STK3, STMP1, STOM, STOML1, STX6, STXBP3, STYX, SUCO, SULF2, SYBU, SYCE3, SYNM, SYNPR, SYT12, TAOK2, TAOK3, TARS3, TBC1D2B, TBC1D5, TCFL5, TDP1, TENT5C, TEP1, TEX261, TFAP2C,
THAP7, THBS3, THEM6, TIGAR, TIGD3, TIMCC, TK1, TMBIM6, TMED8, TMEM120A, TMEM132A, TMEM134, TMEM141, TMEM179B, TMEM18, TMEM184A, TMEM214, TMEM52, TMEM79, TMEM87B, TNFAIP8, TOMM34, TOP1, TP53I3, TP53INP1,
TPCN1, TPPP, TRADD, TRAPPC9, TRIB1, TRIM24, TRIM36, TRIM41, TRIM45, TRIQK, TRMT1L, TSC22D4, TSEN54, TSGA10, TSPAN17, TSPAN2, TTL, TTLL5, TUBA1C, TUBB3, TUFT1, TXNDC11, TXNDC16, UBE2D2, UBE2D3,
UBE2T, UBE2V1, UBP1, UBR5, UCK1, UCP2, UGCG, USP20, VAPB, VCF1, VCL, VGLL4, VPS26A, VPS26C, VRK2, WDFY2, WDR17, WDR20, WDR47, WDR70, XPR1, YDJC, YEATS4, YPEL1, YPEL5,
YTHDF1, YWHAB, YWHAQ, YWHAZ, YY1, ZBP1, ZBTB35, ZBTB37, ZCWPW1, ZDHHC17, ZDHHC20, ZFAND2A, ZFAND6, ZFP36L1, ZFP36L2, ZFP62, ZFPM1, ZHX1, ZHX3, ZNF250, ZNF281, ZNF48, ZNF598, ZNF687, ZNF7,
ZNF706, ZNF764, ZNF786, ZNF831, ZNF843, ZNRF3

Gene set: TBX2 35687133 ChIP-Seq MCF-7 Human BreastCancer
Study: PMID:35687133
